Organism: Drosophila melanogaster
Source: FlyBase phenotype annotations (phenotypic class, or the anatomical structure affected)

Genes whose perturbation gives this phenotype (10):
- tsu (tsunagi): tsu<Δ3-5> (germline clone) PMID:17628520
- ph-p (polyhomeotic proximal): ph-p<lac> PMID:14993188
- Lar (Leukocyte-antigen-related-like): Lar<bola2> PMID:11688569
- ranshi (ranshi): ranshi<e00091> PMID:20045686
- Sce (Sex combs extra): Sce<1> (somatic clone) PMID:14993188
- smo (smoothened): smo<unspecified> (somatic clone) PMID:10769240
- slmb (supernumerary limbs): slmb<unspecified> (somatic clone) PMID:15857915
- hh (hedgehog): hh<11> PMID:8620839; hh<4> PMID:8620839
- da (daughterless): da<hs.PSP> (heat sensitive) PMID:12070099; da<lyh> PMID:12070099
- ptc (patched): ptc<S2> (somatic clone) PMID:10769240

Further genes annotated to more specific terms (4):
- c(2)M (crossover suppressor on 2 of Manheim)
- hdm (hold'em)
- ord (orientation disruptor)
- spn-B (spindle B)

Phenotype: germarium region 3
Posterior region of the germarium. It is where stage 1 egg chambers are found, before they separate from the germarium.
Identifier: FBbt:00004872
Parent terms: is a portion of tissue; is a female-specific anatomical entity; part of germarium
Child terms with annotated genes: stage S1 oocyte (4)
